Organism: Saccharomyces cerevisiae S288C
Source: Gene Ontology annotations
Aspect: molecular function
Evidence codes: IBA biological aspect of ancestor; IEA electronic annotation

Genes annotated directly (3):
- ARD1 (peptide alpha-N-acetyltransferase complex A subunit ARD1): enables, IEA
- NAT4 (N-terminal L-serine N(alpha)-acetyltransferase NatD): enables, IEA; IBA
- YIR042C (uncharacterized protein): enables, IBA

GO term: protein N-terminal-serine acetyltransferase activity
Catalysis of the reaction: acetyl-CoA + N-terminal L-seryl-[protein] = CoA + H+ + N-terminal Nalpha-acetyl-L-seryl-[protein].
Identifier: GO:1990189
Synonyms: peptide-serine-alpha-N-acetyltransferase activity
Parent terms: is a protein-N-terminal amino-acid acetyltransferase activity
